Organism: Homo sapiens
Source: Enrichr library PheWeb 2019
Set type: genes mapped to variants associated with a trait
Resource: http://pheweb.sph.umich.edu/

Genes (14):
- MTDH (metadherin)
- LMO4 (LIM domain only 4)
- PPP1R3C (protein phosphatase 1 regulatory subunit 3C)
- SLC6A1 (solute carrier family 6 member 1)
- C9orf153 (chromosome 9 open reading frame 153)
- CELF4 (CUGBP Elav-like family member 4)
- PLA2R1 (phospholipase A2 receptor 1)
- SNRNP48 (small nuclear ribonucleoprotein U11/U12 subunit 48)
- CNTN4 (contactin 4)
- MATN2 (matrilin 2)
- HERC6 (HECT and RLD domain containing E3 ubiquitin protein ligase family member 6)
- PROK2 (prokineticin 2)
- MEF2C (myocyte enhancer factor 2C)
- FMR1 (fragile X messenger ribonucleoprotein 1)

Gene list: Other paralytic syndromes
